Organism: Homo sapiens
Source: Harmonizome dataset CCLE Cell Line Gene CNV Profiles
Set type: cell line
Association: gene-cell line associations by copy number variation of gene across cell lines
Measurement: copy number variation by microarray

High copy number (1121):
MARVELD2, SARDH, CKAP4, TCP11L2, NUAK1, DUSP1, TMEM263, MTERF2, RIC8B, LOC100505978, RFX4, LOC100287944, POLR3B, PRDM4, ASCL4, PWP1, HLA-DRB5, SCG5, HLA-DRB1, CRY1, TUBBP5, HLA-DRB6, ADGRD2, NR5A1, LRRC39,
TRMT13, DBT, SLC71A1, SLC35A3, SASS6, MIR5698, PALMD, AGL, ZMYND11, PLPPR4, ABTB3, S1PR1, FRRS1, DIP2C, NDST3, MIR553, VCAM1, GPR88, RTCA, EXTL2, LINC01349, DPH5, SLC30A7, DAZL, KCNIP4,
STARD8, EFNB1, YIPF6, KCNE5, ACSL4, OR1G1, CDC14A, OR1A2, OR1D5, AFG2A, MIR1253, DPH3, OXNAD1, ORM1, MIR3938, KRTAP5-3, DPP10-AS1, ACOXL, TRPM3, TMEM164, RTL9, CRIPTO3, SNORD96B, MIR3978, OR1D2,
OR1E2, OR1E1, OR3A3, ASPA, SPATA22, OR1A1, OR3A1, OR3A2, OR3A4P, CAPN6, DCX, CLUH, PAFAH1B1, RFTN1, BCL2L11, MNT, SNORD91B, SNORD91A, TSR1, SRR, SGSM2, RGPD3, ST6GAL2, DEK, METTL16,
INSIG2, NGF, DDX18, RAP1GAP2, HASPIN, ZC3H8, ZC3H6, RGPD8, MERTK, TMEM87B, ANAPC1, FBLN7, ITGAE, CFAP206, SULT1C3, GJA10, AKIRIN2, LYRM2, ORC3, MDN1, SPACA1, OPHN1, MARCO, EN1, AMMECR1,
CHRDL1, OR1D4, TRPV3, ECRG4, UXS1, LOC100499194, LINC01191, SOWAHC, SEPTIN10, ANKRD30BP2, NCK2, RARS2, SLC35A1, PLGLA, CASP8AP2, HLA-DQA1, IL1A, IL1B, IL36RN, IL36A, IL36B, IL38, IL37, IL36G, LINC01590,
C6orf163, SMIM8, SRSF12, PNRC1, PM20D2, GABRR1, UBE2J1, RRAGD, DBI, C2orf76, C1QL2, STEAP3, CCDC93, ERC2, SLC20A1, FLJ42351, CHCHD5, POLR1B, TTL, P2RX5, P2RX5-TAX1BP3, EMC6, TAX1BP3, SULT1C2, SULT1C4,
SLC5A7, SULT1C5P, ATP2A3, SHPK, MIR4267, P2RX1, TRPV1, RTN4RL1, LOC285000, CYB5D2, PAK3, POU3F3, LINC01114, LINC01102, LOC100287010, LIMS1, FAM138B, ANKRD6, HTR1E, CGA, ZNF292, CKAP2L, GJB7, RNGTT, TMEM185B,
TMEM37, EPB41L5, SCTR, GABRR2, SNHG5, SNORD50A, SNORD50B, SYNCRIP, UBE2G1, RIPPLY2, CEP162, TBX18, MRAP2, ZZEF1, DPH1, OVCA2, MIR212, MIR132, LINC01101, INHBB, RALB, HIC1, CTNS, CCDC138, RANBP2,
EDAR, NCBP3, ANKFY1, CAMKK1, MED11, PRSS35, ARRB2, PELP1, VMO1, ACTR3, MRPS9, SNX14, TSLIG2, MIR4782, SLC35F5, ZMYND15, PANTR1, PPP3CB, TENT5A, CHST10, NMS, LONRF2, TM4SF5, CXCL16, GLUD1P3,
BMS1P4, USP54, POFUT4, SEC24C, CHCHD1, FOXD4L1, GCC2, ZSWIM8-AS1, NDST2, ZSWIM8, WASH2P, DDX11L2, PSD4, CFAP221, TMEM177, PTPN4, SMTNL2, CDKN2C, CYB5R4, LOC284009, SH3RF3-AS1, MIR4266, MIR4265, IRAK1BP1, RWDD2A,
PGM3, CREG2, RFX8, HMGN3-AS1, DOP1A, SNAP91, ME1, NT5E, UBE3D, RABL2A, CNR1, TIMM23, MALL, NPHP1, SH3RF3, PDCL3, ELOVL4, TTK, MIR22HG, TLCD2, MIR22, FHL2, AGAP5, MYOZ1, SYNPO2L,
IBTK, MTLN, LOC100507334, MIRLET7C, MIR99A, SH3BGRL2, ZBTB9, PHF1, CUTA, MIR5004, BAK1, LINC00336, GGNBP1, SYNGAP1, CAMK2G, LCA5, SPNS3, HTR1B, MIR3183, PAX8-AS1, TIMM22, SMG6, STARD7-AS1, SCARF1, PRPF8,
RILP, MYBBP1A, GGT6, IL1R1, MYO1C, SNORD89, CNOT11, RNF149, MIR5696, IL1R2, PHIP, HMGN3, LEMD2, MLN, SPNS2, TMEM182, SLC67A2, GPR45, TGFBRAP1, IP6K3, IL36R, RPL31, LINC01016, SERPINF1, SERPINF2,
WDR81, KIFC1, ZNG1B, TPBG, BHLHA9, SLC9A2, LOC100294145, PURG, IL33R, MSMB, NCOA4, GPAT2, ASTL, DUSP2, CIAO1, TMEM127, ADRA2B, STARD7, SLC43A2, LRP1B, CRK, HLA-DOA, HLA-DPA1, HLA-DPB1, ALOX15,
HLA-DPB2, IL18RAP, MIR4772, SLC9A4, SMYD4, PLPPR5, BRD2, HLA-DMA, HLA-DMB, UQCC2, LINC01621, C2orf92, ZAP70, PTPRG, YWHAE, WDR46, DAXX, PFDN6, B3GALT4, RGL2, RPS18, ZBTB22, TAPBP, MIR125B2, TRARG1,
TMEM131, PAX8, IL18R1, FAHD2CP, ACTR1B, SNRNP200, COX5B, LOC653486, TEKT4, LOC442028, MAL, MRPS5, COL11A2, RXRB, ABR, MIR219A1, HSD17B8, HCG25, VPS52, SLC39A7, RING1, MAP4K4, RGS12, SNX7, HLA-DQA2,
HLA-DQB2, UNC50, COA5, MGAT4A, TXNDC9, PSMB8, TAP2, PSMB8-AS1, CNGA3, INPP4A, PSMB9, TAP1, ITPR3, WRN, SEMA4C, ANKRD39, MIR3127, ANKRD23, CNNM3, CNNM4, ZNF514, ZNF2, PROM2, PITPNA-AS1, IL1RN,
FAF1, PITPNA, BCKDHB, INPP5K, FAM178B, PKHD1L1, FAM95A, ANKRD20A8P, ITPRIPL1, NCAPH, LOC100506388, DBIL5P, MRM3, GEMIN4, TLCD3A, RPA1, TBC1D8, NPAS2, FANCE, RPL10A, MIR137, MIR2682, C2orf15, LIPT1, MITD1,
MRPL30, CRACDL, TSGA10, AFF3, MIR137HG, HLA-DOB, FAHD2A, KCNIP3, LIAT1, COL12A1, FER1L5, LMAN2L, VWA3B, LMBRD1, SETMAR, ARHGEF5, ARID5A, KANSL3, NEURL3, NXN, FLJ31662, LOC729987, MIR4790, TRIM43B, RPH3AL,
MIR99AHG, DEF6, TRIM43, RFLNB, TCP11, LOC100129620, TULP1, TEAD3, PPARD, COL9A1, TAF11, LYG2, EIF5B, LYG1, SNRPC, ARL8B, EDEM1, ANKRD20A11P, IFI44, IFI44L, PTGFR, ZNF76, LIPI, NRIP1, SUMF1,
RNU5D-1, RNU5E-1, COL19A1, REV1, DNAJB4, GIPC2, SCUBE3, EGOT, BHLHE40-AS1, SPDEF, MIR1275, ILRUN, HSPA13, BHLHE40, GRM4, PTBP2, LOC100506804, COX7A2, CDC50A, KCNQ5-AS1, FAHD2B, SAMSN1, SAMSN1-AS1, LOC388813, RIMS1,
FAM135A, RWDD3, ABCC13, CKS2, MIR3153, SECISBP2, PACSIN1, SHC3, RPS10, TLCD4, ANKS1A, MOB2, LOC729737, ADGRL4, ADGRL2, BLTP3A, SMIM29, HMGA1, AGAP7P, SDHAF4, MIGA1, MYO6, OGFRL1, ITPR1, SENP6,
LGSN, EEF1A1, SEMA4D, SLC17A5, MIR548A2, USP33, MIR4435-2HG, CD109, FUBP1, NEXN, KHDC3L, OOEP, DDX43, RBM11, ALG14, NUDT3, RPS10-NUDT3, CNN3, LOC729970, BRDT, TLCD4-RWDD3, SLC25A51P1, C1orf146, BTBD8, EPHX4,
RPAP2, GLMN, KHDC1L, SMIM18, GTF2E2, TEX15, MIR4282, FILIP1, LINC01160, URI1, MIR30C2, LINC00710, SFTA1P, HCG4B, NRG1-IT3, CELF2-AS2, GSR, UBXN8, PPP2CB, MIR30A, DDX20, INKA2-AS1, GOLGA6L9, INKA2, RPS17,
SMAP1, KHDC1, DPPA5, CGAS, LINC00472, SNORD21, F3, DPYD-AS1, SLC44A3, LRRN1, UOX, SAMD13, DNASE2B, FKBP5, KCNA3, HSD52, ZNHIT6, RAP1A, IMPG1, OR10C1, OR2H1, MAS1L, MTO1, OR12D2, OR11A1,
OR12D3, LRRC8C-DT, LRRC8C, LRRC8D, GEMIN8P4, MEN1, MAP4K2, CELF2, UBE2Q2P2, RBM15, LOC440600, ABT1, CCN1, SCAND3, JUN, JUN-DT, TRNT1, CRBN, NUDT4B, LOC100131564, DR1, GFI1, IL5RA, EVI5, LRIG2,
AKR7A2P1, SLC16A4, LAMTOR5, SSX2IP, GNG5, RPF1, CTBS, LINC01555, B3GAT2, MCOLN2, LPAR3, PROK1, GCLM, MIR760, LOC100129138, RPL5, SNORA66, CEPT1, DRAM2, HMGN4, TAFA3, RHOC, MOV10, PPM1J, CAPZA1,
WDR77, C1orf162, ST7L, HCG23, MTF2, BTNL2, POTED, HLA-DRA, PRKACB, GABBR1, MOG, ZFP57, HLA-F, UBD, BTN3A1, BTN2A2, BTN3A2, HLA-F-AS1, IFITM4P, HLA-G, SNORD32B, OR2H2, LINC01015, LOC554223, HCG4,
H2BC4, H2AC6, HFE, CYMP, KCNA2, H2AC4, KCNA10, H1-6, H4C3, OR5V1, H3C2, H4C2, KCNC4, ZNF326, TRIM38, H1-1, H3C3, H2BC3, ABCD3, ZNF322, PTP4A1, PRSS16, H1-2, H4C9, LOC100270746,
H2BC11, H2BC12, H2AC12, H2AC11, MIR3143, GPX5, PHF3, ODF2L, CLCA2, LOC643441, LOC100129046, FNBP1L, TRIM27, OR2B3, OR2J3, LOC401242, LOC100129636, ZNF311, OR2W1, COL24A1, CDC42BPG, TTLL7, SLC16A1, KCNQ5, MCOLN3,
ZNF285, MIR4256, H4C1, H3C1, WNT2B, MGC27382, TMED5, CCDC18, DIPK1A, HCG11, LOC285819, BTN1A1, CHI3L2, DENND2D, LINC01140, LRIF1, CD53, OVGP1, ATP5PB, BTN2A1, MIR4423, DNAI3, BTN2A3P, SFMBT2, H3C8,
H2BC10, H4C8, ABCA4, H4C7, H4C6, H3C7, H2BC9, H3C6, CRTAM, HS2ST1, H1-3, H2BC8, H2AC8, LINC00240, LMO4, LOC646626, BCL10, SYDE2, C1orf52, DKK2, CLCA4, ZSCAN23, GPX6, CIMAP3, PGBP,
CLCA1, OR14J1, ITIH5, BAG2, RAB23, RNPC3, H1-4, H2BC5, HFM1, CDC7, HSP90B3P, LINC00700, ARHGAP29, BCAR3, DNAJA1P5, DNTTIP2, LINC00971, ITIH2, KIN, ATP5F1C, LINC01277, H2AC2P, TAF3, GATA3-AS1, GATA3,
H2BC1, H2AC1, SLC17A4, SLC17A1, SLC17A2, BARHL2, PRKCQ-AS1, TSBP1, PRKCQ, H4C4, H2BC6, GBP3, H4C5, H3C4, H2BC7, H2AC7, CNTN4-AS2, LINC01364, GUSBP2, LINC00200, GALNT15, CLCA3P, OLFM3, PAPSS1, ZKSCAN4,
ZSCAN26, NKAPL, ZSCAN9, TOB2P1, ZSCAN12, PGBD1, NBPF4, KCND3, BTN3A3, COL11A1, POM121L2, MIR192, MIR194-2, VN1R10P, ZNF391, ZNF204P, OR2J2, KHDRBS2, NALF1, ZNF644, MIR4639, MYLIP, PRDM5, SLC17A3, UBL4B,
STRIP1, ALX3, SLC6A17, SH3GLB1, C21orf91-OT1, KLF6, CSF1, SELENOF, DIP2C-AS1, MIR5699, GMNN, ARL2, IDI1, IDI2-AS1, WDR37, IDI2, GTPBP4, C6orf62, VAV3-AS1, AGER, AGPAT1, PBX2, RNF5, GPSM3, SLC25A24,
NOTCH4, HNRNPA1P33, FGF2, GRM7, AHCYL1, ZKSCAN3, ZSCAN31, GSTM3, EPS8L3, FBH1, ANKRD16, IL15RA, VPS53, ZNF451, LOC399715, MIR3155B, MIR3155A, GPHA2, PPP2R5B, EHD1, RBM17, EGFL8, IL2RA, MAGI3, STMND1,
MIR1973, HLA-B, SCGN, UGT8, MIR577, CHL1, NDST4, GDI2, ADARB2-AS1, CNTN4, PPT2-EGFL8, PPT2, LOC100507547, PRRT1, FKBPL, DNM1P46, IL21, CETN4P, BBS12, IL2, RIPOR2, PITRM1-AS1, BLTP1, ADAD1, GMPR,
PITRM1, SMIM43, ANXA5, PP12613, KAAG1, SNX15, ARL2-SNX15, SAC3D1, CCNA2, EXOSC9, TDP2, BBS7, LARP4B, TSHB, TSPAN2, MRS2, MAD2L1, ADARB2, BATF2, TRPC3, NUDT6, ZNF165, ZSCAN12P1, LINC01549, ZKSCAN8,
ZSCAN16, ZNF184, KYAT3, RBMXL1, GTF2B, DTNBP1, H4C11, H3C10, LOC100131289, H2BC13, H2BC14, H2AC13, H2AC14, H4C12, H2BC15, H2AC15, ATG2A, MAJIN, LINC00707, MYOZ2, MIR3156-3, GBP5, GBP1P1, GBP6, ANKRD50,
LRRC8B, MLC1, LOC100130357, TBC1D7, RNF122, TGFBR3, SPRN, SYT6, UCN3, TUBAL3, NDNF, PHTF1, AKNAD1, PKN2, ADGRB3, CALML5, CALML3, NET1, GUSBP4, DUSP26, PFKFB3, GBP1, OR2A7, ARHGEF34P, NAALADL1,
ACOT13, ALDH5A1, KIAA0319, ASB13, GPLD1, GPR61, SYPL2, CYB561D1, ATXN7L2, AMIGO1, GNAI3, CD83, MCUR1, NOL7, RANBP9, CXADR, HDGFL1, OR2B6, H1-5, H2AC16, H4C13, H3C11, GBP2, GBP7, CARMIL1,
ATXN1, HSPA4L, PLK4, BTG3, ARLN, USP53, FABP2, GFOD1, MICA, SPATA42, TNIP3, LINC00701, SLC25A31, PRMT6, TNXA, CYP21A1P, CYP21A2, C4B, DXO, WHR1, C4B_2, C4A, SKIC2, MIR1236, NELFE,
AKR1C8, TRAM1L1, GSTM4, PFKP, SLC35B3, GPSM2, GNAT2, MIR197, HENMT1, LTA, PSMA5, TRIM33, NRN1, RNF182, SIKE1, C4orf33, TASOR2, EEIG2, SIRT5, AKR1C4, PHACTR1

Low copy number (564):
BCHE, KLK7, GOLIM4, CR1L, MECOM, VWC2L, ZBBX, PLPP2, RIMS3, MGA, MYADM, WDR49, LRRC77P, EGFEM1P, MIR551B, VWC2L-IT1, C2CD4C, SERPINI1, LPCAT1, SERPINI2, AGA, PDCD10, KLK6, SLITRK3, NEIL3,
OR10G8, TMEM238, RPL28, BMF, CKMT1B, GPD2, NR4A2, NUP50, CDH13, JMJD7, PLA2G4B, MIR4310, JMJD7-PLA2G4B, LINC01098, IFT22, SPMAP2, MPP7, LINC01192, MTRNR2L10, MIER2, SIK3, SI, PLXNA2, DYRK3, FCAMR,
RASSF5, FCMR, IL24, IL10, IL20, IKBKE, PIGR, SRGAP2, UNC13C, SPSB4, SLC25A42, ARL6IP6, LOC100144595, SH2B2, LOC100289561, MIR4285, SPDYE6, PDGFB, SNORD51, EEF1B2, SNORA41, LOC200726, ADAM23, NDUFS1, CMKLR2,
GCSHP3, CCNYL1, CRYGC, CRYGD, CRYGB, METTL21A, MIR4775, FZD5, PLEKHM3, MIR3130-1, MIR3130-2, MYL1, IDH1-AS1, IDH1, FASTKD2, RPE, CRYGA, MAP2, ACADL, KANSL1L, SMYD2, SDR42E1, ANGEL2, VASH2, FLVCR1-DT,
FLVCR1, TATDN3, RPS6KC1, NEK2, BATF3, LOC100129617, FGF5, SYT14, SERTAD4, SERTAD4-AS1, G0S2, HSD11B1, IRF6, TRAF3IP3, C1orf74, LOC100130451, PFKFB4, INO80D, DYNLRB2, C1orf116, C4BPB, CD55, C4BPA, YOD1, PFKFB2,
RCOR3, LINC00467, TRAF5, NENF, PACC1, SNORA16B, PPP2R5A, GARIN4, ATF3, MIR3122, DTL, INTS7, MIR548AE2, DEFT1P, DEFA1B, DEFT1P2, DEFA1, MIR205HG, MIR205, CD34, MAPKAPK2, SHC2, MIR223, MIR4260, MGAT5B,
LOC100630923, PRKRIP1, ORAI2, CR2, MIR4776-1, MIR4776-2, STAM2, RPRM, RIF1, ARL5A, RBM43, MIR4773-2, NMI, TNFAIP6, MIR4773-1, RND3, MMADHC, ARMC10, RPL19P12, NAPEPLD, MAF, DLD, LAMB1, CBLL1, SLC26A4-AS1,
DUS4L, PRKAR2B, RPAP1, HBP1, PNPLA8, DNAJB9, THAP5, CCDC71L, PIK3CG, NRP2, MAPKBP1, LINC01004, LHFPL3-AS1, CREB1, KMT2E-AS1, MDH1B, CPO, LHFPL3-AS2, ZDBF2, PTH2R, PIKFYVE, RD3, KMT2E, MIR29C, MIR29B2,
LOC148696, EFCAB10, RINT1, MYL10, PSMD7, ARB2BP, RPL24, PCNP, TRMT10C, PDCL3P4, ZBTB11, IMPG2, ZBTB11-AS1, HSD17B2, LNP1, CDC50CP, TOMM70, TFG, TBC1D23, C2orf80, NSL1, SLC30A1, PROX1, LINC00538, MIR4720,
MOS, RPS20, SNORD54, GAN, KCTD3, UTP25, MIR548F2, PSMC2, SLC26A5, PMPCB, DNAJC2, LRRC17, IL19, ACAP2, CEP97, GPR22, PATL2, SPG11, GRIN2A, ITM2A, LINC02903, ARSB, GABARAPL2, ZFP1, MLKL,
ZNRF1, LDHD, MIR4719, CHST5, BCAP29, TYRO3, SLC26A4, GCSH, CDHR3, MIR2355, LANCL1, LOC100507443, UNC80, FBXL13, SLC26A3, SRPK2, MON1B, ATXN7L1, SENP7, CHCHD7, SDR16C5, LINC00968, PLAG1, TMEM45A, NIT2,
LPGAT1, CMC2, CENPN, ATMIN, MIR3140, MDFIC, BCO1, ST7-OT4, ST7-AS1, ST7-OT3, CAPZA2, WNT2, ASZ1, HYAL4, HYAL6P, TMEM229A, NDUFA5, ASB15, LMOD2, TAS2R16, SPAM1, FEZF1, FEZF1-AS1, ANKRD7, FA2H,
ORC5, LOC100507651, CAMK1G, NXPE3, COG5, LYPD6, SYPL1, CAV2, GPR85, CAV1, SMIM30, TMEM168, B2M, LSMEM1, MIR3666, FHIP1A, ST7-AS2, TERF2IP, KARS1, ADAT1, TMEM170A, RFWD3, NFKBIZ, ZPLD1, LOC154872,
LOC152225, MIR626, IFRD1, MIR3182, TES, DPH6-DT, CENPF, MIR3921, LAMB4, PENK, BPNT2, LINC00588, LOC286177, UBXN2B, CYP7A1, COL8A1, CFTR, IKZF2, WASL, WNT16, IQUB, RNF148, RNF133, CFDP1, TPTE2P3,
SLC13A1, ING3, CPED1, CLEC3A, TSPAN12, SDCBP, NSMAF, VSIG4, MID1, STRC, B3GLCT, BARD1, PRPF40A, EIF3IP1, MIR4467, MIR5090, LRWD1, ALKBH4, POLR2J, NUDT7, OR4F5, PTPN14, POT1, SPTBN5, CPS1-IT1,
CPS1, CTTNBP2, CTRB2, WDR59, SYCE1L, DPY19L2P2, GLG1, PPP1R3A, PTPRZ1, KCNJ3, ERGIC2, FAR2, RBM28, PRRT4, IMPDH1, MGC27345, HILPDA, CSMD3, DIAPH2, CR1, CTRB1, FMNL2, MPHOSPH6, MED26, OTOAP1,
TMEM231, GPR37, CD46, ADAMTS18, ZNF462, NAMPT, LEP, FOXP2, C16orf46, ABI3BP, AASS, ZNF277, KCNK2, CADPS2, OVCH1, FSCN3, PAX4, GCC1, ARF5, LRRC4, SND1-IT1, KIRREL3, MIR129-1, MIR593, KCNQ3,
ZNF800, MIR592, TPTE2P6, MTMR6, CPAP, SAMTOR, RNF17, PABPC3, OR10G9, OR10G4, NUP58, AMER2, KCNH1, HSBP1, NBAS, MLYCD, METTL2B, CACNB4, CBLB, VAT1L, FBXW7, LYN, TFEC, ADGRG7, MICU2,
ZDHHC20, SKA3, MRPL57, SAP18, EHD4, C1QTNF9, ZNF132, C1QTNF9B, PCOTH, FILIP1L, CMSS1, SPATA13-AS1, METTL15, IL17D, EEF1AKMT1, LOC728554, KCND2, ST7, CNTNAP4, ALCAM, BASP1P1, MIR2276, SND1, LINC00327, CUX1,
MIPEP, XPO4, ATP12A, BCAR1, RNU6-67P, TMTC1, OSGIN1, MIR4499, TPTE2, NECAB2, GJB6, LOC283922, RNA5SP411, LINC00424, GJB2, SACS, EIF2D, LINC00421, LINC02167, CHST6, LSM8, PLCG2, FAM110B, ZMYM5, FAM3C,
UBE2MP1, LOC100130700, LOC283914, GJA3, FGF9, LOC146481, SGCG, GRIA3, ZMYM2, CRYL1, NRCAM, LHFPL3, IFT88, MET, LAMB3, LATS2, LYPD6B, PALM2AKAP2, MPHOSPH8, DYTN, ANKRD20A9P, RNU6-52P, RELN, HHAT, FAM138A,
FAM185A, LINC01088, PSPC1, MICU3, LINC00442, LOC100190986, NPIPB3, GATB, PLXDC2, LINC01002, ANKRD26P3, CLEC18B, SPATA13, KLF7, PARP4, SPATA45, CFHR3, LRRN3, DUX4L4, SLC7A5P2, SMG1P3, USH2A, CDYL2, NEB, PSD3,
ESPNP, ZFP14, TUBA3C, SPAG16, OR4F17, POLR2J3, FGF13, DOCK4, LOC392196, ZNF705D, TRIM16, ADORA3, FAM74A4, CMIP

Gene list: OVCAR8
